GO term: positive regulation of ruffle assembly
Species: Xenopus tropicalis
Database: Gene Ontology annotations
Description: Any process that activates or increases the frequency, rate or extent of ruffle assembly.
Identifier: GO:1900029
Synonyms: positive regulation of membrane ruffle formation; positive regulation of membrane ruffling; up regulation of membrane ruffle formation; up regulation of membrane ruffling
Parent terms: is a positive regulation of plasma membrane bounded cell projection assembly; is a regulation of ruffle assembly
Regulates: positively regulates ruffle assembly
Aspect: biological process
Evidence codes: IBA biological aspect of ancestor; ISS sequence or structural similarity

Genes annotated directly (2):
- def8 (differentially expressed in FDCP 8 homolog): acts upstream of or within, ISS
- ndel1 (nudE neurodevelopment protein 1 like 1): acts upstream of or within, ISS

Genes annotated directly: involved in, IBA (4):
eps8, eps8l1, eps8l2, eps8l3
